Organism: Homo sapiens
Source: Probes & Drugs

Targets (10):
- ADRA2B (adrenoceptor alpha 2B): biochemical pActivity 5.6
- DRD1 (dopamine receptor D1): biochemical pActivity 5.3
- DRD2 (dopamine receptor D2): biochemical pActivity 5.89
- DRD3 (dopamine receptor D3): biochemical pActivity 7.4
- DRD4 (dopamine receptor D4): biochemical pActivity 7.17
- HRH1 (histamine receptor H1): biochemical pActivity 5.98
- HTR1A (5-hydroxytryptamine receptor 1A): biochemical pActivity 5.77
- HTR2A (5-hydroxytryptamine receptor 2A): biochemical pActivity 5.48
- HTR2B (5-hydroxytryptamine receptor 2B): biochemical pActivity 6.52
- HTR2C (5-hydroxytryptamine receptor 2C): biochemical pActivity 5.48

Compound: quinpirole
